Disease: Raynaud disease
Species: Homo sapiens
Database: Alliance of Genome Resources disease annotations
Description: A peripheral vascular disease that is characterized by bilateral Raynaud phenomenon, the abrupt onset of digital paleness or cyanosis in response to cold exposure or stress.
Identifier: DOID:10300
Synonyms: hereditary cold fingers; Raynaud's disease; Raynaud's syndrome; Raynaud phenomenon; Raynauds disease
Parent terms: is a peripheral vascular disease
Child terms with annotated genes: CREST syndrome (2)
Evidence codes: IDA direct assay; IEP expression pattern

Associated genes (3):
- HNRNPK (heterogeneous nuclear ribonucleoprotein K): implicated, IDA PMID:25172934
- CAT (catalase): marker, IEP PMID:17401513
- CTSS (cathepsin S): marker, IEP PMID:32515028

Further genes annotated to more specific terms (2):
- CENPC (centromere protein C)
- FBN1 (fibrillin 1)
